microRNA set: endothelial tube morphogenesis
Species: Homo sapiens
Database: miEAA, miRPathDB GO Biological process mature

microRNAs (9):
hsa-miR-128-1-5p, hsa-miR-128-2-5p, hsa-miR-133b, hsa-miR-146a-5p, hsa-miR-152-3p, hsa-miR-296-5p, hsa-miR-494-3p, hsa-miR-9-3p, hsa-miR-9-5p
